Organism: Homo sapiens
Source: KEA3, PIPs library
Content: binding partners predicted by PIPs

Interacting proteins (16):
LCP2, RPS6KA5, CCND1, JUP, SH2D2A, SMAD1, HGS, CHN2, SMAD2, MAPRE1, SMAD3, CCND2, CALM2, TGFB1, ZAP70, SH2D1A

Kinase: DYRK1A (dual specificity tyrosine phosphorylation regulated kinase 1A)
